microRNA set: Prrx1
Species: Mus musculus
Database: miEAA, miRTarBase mature

microRNAs (18):
mmu-miR-695 mmu-miR-1958 mmu-miR-329-3p mmu-miR-466f-3p mmu-miR-344d-3p mmu-miR-466l-3p mmu-miR-374b-5p mmu-miR-185-5p mmu-miR-369-3p mmu-miR-741-3p mmu-miR-362-3p mmu-miR-344e-3p mmu-miR-410-3p mmu-miR-1943-5p mmu-miR-882 mmu-miR-3473a mmu-miR-466i-3p mmu-miR-669f-3p
